Kinase: AKT3 (AKT serine/threonine kinase 3)
Organism: Homo sapiens
Source: PTMsigDB
Category: kinase substrate sites from in vitro kinase-to-phosphosite screens

Substrates and sites (52):
- RBM14 (RNA binding motif protein 14): S520
- NDRG1 (N-myc downstream regulated 1): S251; T285
- SRRM2 (serine/arginine repetitive matrix 2): S1542
- CEP170 (centrosomal protein 170): S881
- PHGDH (phosphoglycerate dehydrogenase): T78
- DENND4C (DENN domain containing 4C): S1099
- NEK9 (NIMA related kinase 9): T333
- MAP3K20 (mitogen-activated protein kinase kinase kinase 20): S685
- AKT2 (AKT serine/threonine kinase 2): T313
- EIF3C (eukaryotic translation initiation factor 3 subunit C): S754
- IRF2BP2 (interferon regulatory factor 2 binding protein 2): S455; S457
- SERBP1 (SERPINE1 mRNA binding protein 1): S205
- DDX17 (DEAD-box helicase 17): S492
- NRDC (nardilysin convertase): S96
- METTL1 (methyltransferase 1, tRNA methylguanosine): S27
- APC (APC regulator of Wnt signaling pathway): S1760
- PRDX2 (peroxiredoxin 2): S112
- RELCH (RAB11 binding and LisH domain, coiled-coil and HEAT repeat containing): S180
- RREB1 (ras responsive element binding protein 1): S1167
- AKT1 (AKT serine/threonine kinase 1): T250
- KHSRP (KH-type splicing regulatory protein): S193
- HIRIP3 (HIRA interacting protein 3): S357
- CAPN2 (calpain 2): T464
- KLC2 (kinesin light chain 2): S351
- PRRC2B (proline rich coiled-coil 2B): S1132
- ARFIP2 (ARF interacting protein 2): S222
- PLEKHG1 (pleckstrin homology and RhoGEF domain containing G1): S610
- DIDO1 (death inducer-obliterator 1): S1456
- RPS2 (ribosomal protein S2): S190
- CHERP (calcium homeostasis endoplasmic reticulum protein): S904
- ARFGAP3 (ARF GTPase activating protein 3): S323
- RANBP3 (RAN binding protein 3): S58
- SRSF10 (serine and arginine rich splicing factor 10): S133
- AKT3 (AKT serine/threonine kinase 3): S120; S472; S474; T309; T122
- RBM7 (RNA binding motif protein 7): S136
- MACF1 (microtubule actin crosslinking factor 1): S2362
- LATS1 (large tumor suppressor kinase 1): S464
- OFD1 (OFD1 centriole and centriolar satellite protein): S859
- BCL9L (BCL9 like): S118
- H3-5 (H3.5 histone): T45
- IRF2BPL (interferon regulatory factor 2 binding protein like): S657
- TNS1 (tensin 1): S621
- PARN (poly(A)-specific ribonuclease): S382
- KRT18 (keratin 18): S93
- GLRX3 (glutaredoxin 3): S120
- PLEKHO2 (pleckstrin homology domain containing O2): S340
- NDRG3 (NDRG family member 3): T240
- LRFN4 (leucine rich repeat and fibronectin type III domain containing 4): S585
- ALDOA (aldolase, fructose-bisphosphate A): T49
- PPP1R12A (protein phosphatase 1 regulatory subunit 12A): T637
- PLCL2 (phospholipase C like 2): T458
- ARFGEF2 (ARF guanine nucleotide exchange factor 2): S277
